cone-rod dystrophy 21
Xenopus tropicalis, Alliance of Genome Resources disease annotations

A cone-rod dystrophy that has material basis in homozygous or compound heterozygous mutation in the DRAM2 gene on chromosome 1p13.

Identifier: DOID:0081447
Synonyms: CORD21; DRAM2-RELATED DISORDER
Parent terms: is a cone-rod dystrophy; is a autosomal recessive disease
Evidence codes: IEA electronic annotation

Associated genes (1):
- LOC108648138 (DNA damage-regulated autophagy modulator protein 1): implicated via orthology, IEA based on Dram2 (Mmu)
